Organism: Homo sapiens
Source: ChEA3 tissue library, colon
Content: genes co-expressed with the factor in samples of this tissue

Co-expressed genes (299):
MAGI3, FMN1, KIAA1671, TLN2, VPS13D, SATB2, KMT2C, KIF13B, NCOR1, AKAP9, ZZEF1, PLCE1, SHROOM3, FRYL, PPARGC1B, PCLO, PRSS48, FZD5, SYTL2, AFDN, RP11-1J11.1, HECTD4, TACC2, MYO7B, SDHAP2,
ANKHD1, CLMN, MICAL3, DOP1B, KDM4C, RP11-274B21.1, KMT2E, RBM47, RP11-731D1.1, EP300, TEP1, SIPA1L3, RAPGEF5, KIF16B, INSR, GOLGB1, NCOA2, CRYBG1, KIAA1217, CHD9, SETD2, USF3, GOLGA3, FARP2, SIPA1L2,
SYNE2, PPARGC1A, CTNND1, ARHGAP26, INO80D, AKAP13, RNF152P1, TYRO3P, TMEM131, MCTP2, TFCP2L1, SLC4A4, MTRNR2L12, NEDD4L, ZNF91, CH17-472G23.4, RALGAPA2, SPTBN1, UNC13B, TRIO, BRD10, PLEKHA7, GOLGA4, PRR14L, ASH1L,
DNAH1, DOCK1, EXPH5, TNRC6B, MYO5B, RPL7P14, RP11-631M6.3, CPT1A, EIF4G3, NRIP1, ZNF462, RC3H1, PLD1, USP54, NEO1, NR3C2, MUC12, SPG11, MTRNR2L4, PAG1, TRAK1, MYO5C, HNF4A, NIPBL, PLCH1,
SH3D19, NAPEPLD, BLTP1, ARSDP1, PLEKHA6, ATP8B1, PLEKHH1, PPARA, UBR2, ARFGEF1, FCGBP, TRAPPC10, BAZ2B, MBOAT1, SON, ZNF808, DIP2A, MON2, MIA3, UBR4, MYO1E, TUT7, RRBP1, ATP8A1, SLC9A2,
ATP10B, IFNK, DSP, PATJ, GS1-115G20.2, FAM204BP, MYO1D, FNIP2, NUMA1, PIK3C2B, DPPA4, ANK3, LCOR, MYH14, MTRNR2L1, DOCK5, BOD1L1, PCDH1, RP1-4G17.5, RALGAPA1, BPTF, ARFGEF3, STXBP5, SCAF11, TRBV29OR9-2,
LETM1, SACK1B, EPPK1, FGD4, GCC2, NPIPB4, DSC2, MICAL2, MIDEAS, LRRFIP2, MECOM, RALGPS1, FER1L6, CCNL2P1, ITPR3, GOLIM4, BIRC6, RP11-667K14.8, DNM2, COBL, RP11-172C16.4, A1CF, ARHGEF10L, FHIP1A, ANKRD12,
HDAC1P1, SMG1, RABGAP1L, ARID1B, SYTL4, DIAPH2, ABCA5, PER2, DMXL1, CHMP4BP1, MARCHF6, CHD7, PLEKHM1P1, VPS13C, ARHGAP32, ZNF302, KMT2D, IQGAP2, RP11-48O20.5, SLC22A23, ANKRD17, DYRK2, SMARCA2, SH3RF2, KLF3,
FAM135A, GAREM1, RAB11FIP1, PDE8A, RP11-758N13.3, WNK2, RNF152, UTRN, RP11-177N22.2, NR5A2, ZKSCAN1, LRP1, ABCC3, LRRFIP1, SMG1P5, SACK1F, PTPRF, GMFB, GPRIN3, KCNJ2, LMTK2, KCNJ3, PHLPP2, MYO18A, TCEA3,
BTN3A2, DMXL2, MOB3B, RPL21P75, MAVS, EIF4HP1, RP11-314N13.10, CRACD, SPDYE16, SLC22A5, PPIP5K1, TNRC18, CD2AP, GPBP1L1, RP11-47A17.2, TLK1, EEA1, SLC68A2P, ZFC3H1, MLLT3, RASEF, SH3RF1, DENND1B, TLCD2, UBN2,
MAML3, EEIG2, ZNF652, AFF1, MUC5B, PRLR, GAB1, MUC4, DSG2, SMG1P4, ZNF440, SEMA5A, RP11-354B3.1, BICRAL, STRN, PGGT1B, GUCY2C, PRRC2C, MLXIP, CAST, RP11-631M6.2, ABR, DEPDC5, CPEB1, ARHGEF38,
RP11-434H6.2, TJP3, KIAA0232, SPPL2A, CADM1, GCM1, CCDC88C, MTRNR2L10, HIVEP1, ZDHHC23, CNTN3, CDH1, SNX19, SLC35A3, GSG1L, EMX2, PHYKPL, HERC2, MAPK9, MARCKSL1P1, PHACTR4, TGOLN2, SH3BGRL2, AC127070.1

Transcription factor: RREB1 (ras responsive element binding protein 1)
